# cupric ion binding

Organism: Canis lupus familiaris
Source: Gene Ontology annotations
Aspect: molecular function
Evidence codes: IEA electronic annotation

Binding to a cupric ion, copper(2+).

Genes annotated directly (1):
- PRNP (prion protein): enables, IEA

Identifier: GO:1903135
Synonyms: copper(2+)binding; Cu(2+) binding; Cu(II) binding
Parent terms: is a copper ion binding
